# tRNA modification (GO:0006400)

Organism: Drosophila melanogaster
Source: FlyEnrichr library GO Biological Process 2018
Set type: genes annotated to a Gene Ontology biological process

Genes (35):
Adat1, AlaRS, AlaRS-m, CG15014, CG18048, CG18528, CG18596, CG3045, CG31381, CG32281, CG3368, CG34140, CG34195, CG4045, CG4610, CG5292, CG6345, CG6550, CG9752, Ctu1, Ctu2, l(1)G0020, Mt2, Nsun2, Pus10,
Sps1, Sps2, Tcs3, THADA, THG, Trm7-32, Trm7-34, Trmt112, Trmt61, Uba4
